Organism: Canis lupus familiaris
Source: Gene Ontology annotations
Aspect: biological process
Evidence codes: IBA biological aspect of ancestor; IEA electronic annotation

Genes annotated directly (4):
- AIF1 (allograft inflammatory factor 1): involved in, IBA; IEA
- AIF1L (allograft inflammatory factor 1 like): involved in, IEA
- INPP5K (inositol polyphosphate-5-phosphatase K): involved in, IEA
- PIP5K1A (phosphatidylinositol-4-phosphate 5-kinase type 1 alpha): involved in, IEA

GO term: ruffle assembly
The aggregation, arrangement and bonding together of a set of components to form a ruffle, a projection at the leading edge of a crawling cell; the protrusions are supported by a microfilament meshwork. The formation of ruffles (also called membrane ruffling) is thought to be controlled by a group of enzymes known as Rho GTPases, specifically RhoA, Rac1 and cdc42.
Identifier: GO:0097178
Synonyms: membrane ruffle formation; membrane ruffling
Parent terms: is a ruffle organization; is a plasma membrane bounded cell projection assembly
